Organism: Homo sapiens
Source: Harmonizome dataset GeneSigDB Published Gene Signatures
Set type: PubMedID
Association: gene-PubMedID associations by PubMedID of publication reporting gene signature
Measurement: association by data aggregation

Genes (34):
KRT20, CYP26A1, CSN3, ARG1, SPSB1, CDKN2B, PTGES, IGF1, RIN2, HOXB1, MC2R, RBP1, CMBL, BHLHE40, REV3L, HOXA5, DHRS3, HOXC4, HIC1, GAS1, MEOX1, HOXB4, STMN4, CFL2, KCNA5,
HOXA1, CXCL5, PBX1, HOXB5, TBX2, TRAF3IP2, RHPN2, HOXA4, CCK

Gene list: 15466718-Table3
Study: PMID:15466718
Link: http://genesigdb.org/genesigdb/signaturedetail.jsp?signatureId=15466718-Table3
